Esophageal Stenosis
Homo sapiens, Harmonizome dataset DisGeNET Gene-Disease Associations

An abnormal narrowing of the lumen of the esophagus. (Human Phenotype Ontology, HP_0010450)

Link: https://www.disgenet.org/browser/0/1/0/C0014866
Set type: disease
Association: gene-disease associations curated from genetic association studies
Measurement: genetic association by data aggregation from genome-wide association and other genetic association studies

Genes (16):
- IL6 (interleukin 6)
- NOP10 (NOP10 ribonucleoprotein)
- TINF2 (TERF1 interacting nuclear factor 2)
- USB1 (U6 snRNA biogenesis phosphodiesterase 1)
- NHP2 (NHP2 ribonucleoprotein)
- CTC1 (CST telomere replication complex component 1)
- DKC1 (dyskerin pseudouridine synthase 1)
- PARN (poly(A)-specific ribonuclease)
- TERT (telomerase reverse transcriptase)
- KIT (KIT proto-oncogene, receptor tyrosine kinase)
- SOD2 (superoxide dismutase 2)
- ACD (ACD shelterin complex subunit and telomerase recruitment factor)
- MYCN (MYCN proto-oncogene, bHLH transcription factor)
- RTEL1 (regulator of telomere elongation helicase 1)
- CEACAM5 (CEA cell adhesion molecule 5)
- WRAP53 (WD repeat containing antisense to TP53)
